# PMC6547541-13059 2019 1713 MOESM2 ESM.xlsx-Betw DN-Unnamed 85

Organism: Homo sapiens
Source: Enrichr library Rummagene signatures
Set type: gene sets mined from supplementary tables of open-access papers
Resource: https://rummagene.com/

Labelled down (21):
NFYC, NOTCH3, NR1H4, PIWIL2, POLD4, PRDM16, SAFB, SMARCC1, SPPL3, TNIP1, TRIM38, TXNL1, WDR1, WWC1, XRCC6, YAP1, YLPM1, YWHAQ, ZBTB7A, ZNF205, ZP1

Study: PMC6547541
